Organism: Sus scrofa
Source: Gene Ontology annotations
Aspect: biological process
Evidence codes: IBA biological aspect of ancestor; IEA electronic annotation; ISS sequence or structural similarity

Genes annotated directly (4):
- HPS1 (HPS1 biogenesis of lysosomal organelles complex 3 subunit 1): involved in, IBA; IEA
- RAB32 (RAB32, member RAS oncogene family): involved in, IEA; ISS
- RAB38 (RAB38, member RAS oncogene family): involved in, IEA
- ABCB6 (ATP binding cassette subfamily B member 6): involved in, IEA

GO term: melanosome assembly
The aggregation, arrangement and bonding together of a set of components to form a melanosome, a tissue-specific, membrane-bounded cytoplasmic organelle within which melanin pigments are synthesized and stored.
Identifier: GO:1903232
Synonyms: melanosome formation
Parent terms: is a melanosome organization; is a organelle assembly
